Organism: Rattus norvegicus
Source: Rat Genome Database disease ontology annotations
Evidence codes: IDA direct assay; IEP expression pattern; IMP mutant phenotype; ISO sequence orthology; ISS sequence or structural similarity

Genes annotated directly (43):
- Adamtsl2 (ADAMTS-like 2): ISS from MouseDO
- Ager (advanced glycosylation end product-specific receptor): treatment, IDA PMID:23698784
- Agt (angiotensinogen): treatment, IDA PMID:17616753
- Akt1 (AKT serine/threonine kinase 1): treatment, IDA PMID:21235725
- Bad (BCL2-associated agonist of cell death): treatment, IDA PMID:21235725
- Bax (BCL2 associated X, apoptosis regulator): treatment, IEP PMID:21235725
- Bcl2 (BCL2, apoptosis regulator): IDA PMID:12394778; ISO from CTD PMID:12394778 | treatment, IEP PMID:21235725
- Bcl2l1 (Bcl2-like 1): IDA PMID:12394778; ISO from CTD PMID:12394778
- Casp3 (caspase 3): treatment, IEP PMID:21235725
- Ccnd1 (cyclin D1): IEP PMID:17137605
- Ccnd2 (cyclin D2): IEP PMID:18068478
- Cfl1 (cofilin 1): IEP PMID:25923835 | treatment, IEP PMID:25444982
- Cnr1 (cannabinoid receptor 1): IMP PMID:17850365
- Dynll1 (dynein light chain LC8-type 1): treatment, IMP PMID:17433082
- Edn1 (endothelin 1): IEP PMID:17420087; ISO from CTD PMID:12002441
- Ednra (endothelin receptor type A): IEP PMID:17420087; ISO from CTD PMID:18823320
- Fabp4 (fatty acid binding protein 4): IEP PMID:17137605
- Fgf2 (fibroblast growth factor 2): ISO PMID:15758817
- Gja1 (gap junction protein, alpha 1): IEP PMID:17146929
- Grin3a (glutamate ionotropic receptor NMDA type subunit 3A): ISO from CTD PMID:19295509
- Grk2 (G protein-coupled receptor kinase 2): IMP PMID:30226217
- Hdac3 (histone deacetylase 3): IEP PMID:24636283
- Hdac4 (histone deacetylase 4): ISO PMID:24636283
- Igfbp3 (insulin-like growth factor binding protein 3): IEP PMID:21595839 | treatment, IMP PMID:24576658
- Il6 (interleukin 6): treatment, IEP PMID:24467772; IMP PMID:21492407
- Kdr (kinase insert domain receptor): IEP PMID:16422887
- Mcam (melanoma cell adhesion molecule): IEP PMID:24023647
- Nos1 (nitric oxide synthase 1): IEP PMID:23535456 | treatment, IDA PMID:23522997; IDA PMID:23698784
- Nos2 (nitric oxide synthase 2): IEP PMID:19554009
- Nos3 (nitric oxide synthase 3): IEP PMID:17420087; IEP PMID:20807325; ISO from CTD PMID:12002441 | treatment, IEP PMID:29260891
- P2ry1 (purinergic receptor P2Y1): IDA PMID:19303093
- P2ry2 (purinergic receptor P2Y2): IDA PMID:19303093
- Pde5a (phosphodiesterase 5A): IMP PMID:15578039; IMP PMID:15667904; IMP PMID:15920460
- Prkg1 (protein kinase cGMP-dependent 1): IEP PMID:17355372
- Prl (prolactin): ISO from CTD PMID:15829128
- Shbg (sex hormone binding globulin): ISO from CTD PMID:17961146
- Sirt1 (sirtuin 1): treatment, IEP PMID:24467772
- Tgfb1 (transforming growth factor, beta 1): IEP PMID:18778311; IEP PMID:27051243
- Thbd (thrombomodulin): ISO PMID:11596671
- Tnf (tumor necrosis factor): treatment, IEP PMID:24467772
- Vegfa (vascular endothelial growth factor A): ISO from CTD PMID:12002441
- Vip (vasoactive intestinal peptide): ISO from CTD PMID:10233493
- Xrcc1 (X-ray repair cross complementing 1): susceptibility, ISO PMID:18582155

Further genes annotated to more specific terms (3):
Apod, Tgfbr2, Angpt2

Disease: impotence
A sexual dysfunction that is characterized by persistent or recurrent inability to achieve or to maintain an erection during sexual activity.
Identifier: DOID:1875
Synonyms: erectile dysfunction; male impotence; male sexual impotence; sexual impotence
Parent terms: is a sexual dysfunction
Child terms with annotated genes: vasculogenic impotence (4)
